Regulon: NST1 binding targets (part 1 of 2)
Species: Arabidopsis thaliana
Database: Plant Cistrome DAP-seq (O'Malley et al. 2016)
Family: NAC
Product: NAC (No Apical Meristem) domain transcriptional regulator superfamily protein
GEO sample: GSM1925590
Assay: DAP-seq on PCR-amplified, unmethylated leaf genomic DNA
Peaks: 13426
Target rule: peak summit from 1,000 bp upstream to 200 bp downstream of the gene start

Genes with a peak near their start (4186):
2-Cys Prx B, 3BETAHSD/D1, 4CL1, 5-FCL, 5PTase12, A/N-InvA, A/N-InvC, A7, AAC3, AAE15, AARE, AATP1, ABAP1, ABCA2, ABCA3, ABCA6, ABCA7, ABCA8, ABCB1, ABCB11, ABCB17, ABCB18, ABCB20, ABCB3, ABCB9,
ABCC10, ABCC13, ABCC7, ABCF4, ABCG12, ABCG16, ABCG17, ABCG35, ABCG41, ABCI12, ABCI16, ABCI9, ABIL1, ABO6, ACA2, ACD1, ACD2, ACLB-2, ACP1, ACP4, ACR8, ACS, ACS7, ACS8, ACT11,
ACX5, ADF4, ADF5, ADF6, ADK1, ADS4, AFH14, AFO, AGC1.5, AGC2-1, AGD15, AGD8, AGL101, AGL103, AGL105, AGL41, AGL50, AGL51, AGL52, AGL55, AGL8, AGL83, AGL86, AGL87, AGL89,
AGL97, AGO3, AGO7, AGP12, AGP19, AGP21, AGP22, AGP6, AHG2, AHL1, AIG1, AIP3, AIRP1, AIRP2, AKR4C8, AL3, AL7, ALATS, ALD1, ALDH3H1, ALG10, ALIS1, AMT1;3, ANAC026, ANAC087,
ANNAT3, ANNAT4, ANNAT8, ANX2, AO1, AOX1B, AOX1C, AOX2, AP19, APC1, APD2, APG5, APG8A, APK2A, APL, APRR8, APT1, APTX, APX3, APX5, APX6, AR192, AR401, ARABIDILLO-1, ARAC5,
ARCK1, ARF1, ARF16, ARFA1D, ARGAH1, ARI10, ARI11, ARI12, ARI13, ARI14, ARI16, ARI9, ARO1, ARO3, ARP, ARP2, ARPC1A, arpc2b, ARPC3, ARV1, ASAT1, ASD2, ASE3, ASL1, ASML2,
ASN3, AT-HSFA5, At17.1, AT1G01100, AT1G01170, AT1G01180, AT1G01305, AT1G01390, AT1G01453, AT1G01500, AT1G01540, AT1G01630, AT1G01890, AT1G02380, AT1G02540, AT1G02550, AT1G02570, AT1G02575, AT1G02650, AT1G02670, AT1G02710, AT1G02760, AT1G02830, AT1G03020, AT1G03022,
AT1G03230, AT1G03320, AT1G03365, AT1G03502, AT1G03506, AT1G03510, AT1G03540, AT1G03660, AT1G03670, AT1G03720, AT1G03740, AT1G03960, AT1G03990, AT1G04340, AT1G04380, AT1G04500, AT1G04501, AT1G04720, AT1G04910, AT1G04990, AT1G05270, AT1G05510, AT1G05562, AT1G05615, AT1G05700,
AT1G05960, AT1G05990, AT1G06135, AT1G06148, AT1G06830, AT1G06923, AT1G06925, AT1G07190, AT1G07450, AT1G07460, AT1G07500, AT1G08040, AT1G08160, AT1G08340, AT1G08790, AT1G08910, AT1G09150, AT1G09176, AT1G09300, AT1G09310, AT1G09580, AT1G09650, AT1G09794, AT1G09812, AT1G09820,
AT1G09880, AT1G10050, AT1G10090, AT1G10180, AT1G10190, AT1G10340, AT1G10455, AT1G10530, AT1G10690, AT1G10780, AT1G10790, AT1G10800, AT1G10810, AT1G11100, AT1G11110, AT1G11170, AT1G11240, AT1G11362, AT1G11510, AT1G11520, AT1G11710, AT1G11800, AT1G11850, AT1G11860, AT1G11970,
AT1G12211, AT1G12290, AT1G12320, AT1G12390, AT1G12440, AT1G12450, AT1G12540, AT1G12850, AT1G12855, AT1G12960, AT1G13200, AT1G13310, AT1G13370, AT1G13380, AT1G13470, AT1G13480, AT1G13485, AT1G13640, AT1G13750, AT1G13755, AT1G13920, AT1G13930, AT1G14060, AT1G14250, AT1G14260,
AT1G14270, AT1G14330, AT1G14430, AT1G14910, AT1G14940, AT1G14970, AT1G15350, AT1G15385, AT1G15450, AT1G15757, AT1G15760, AT1G15860, AT1G16000, AT1G16180, AT1G16225, AT1G16560, AT1G16650, AT1G16680, AT1G16705, AT1G16770, AT1G16858, AT1G16860, AT1G16905, AT1G16950, AT1G17160,
AT1G17300, AT1G17430, AT1G17615, AT1G17620, AT1G18070, AT1G18382, AT1G18470, AT1G18486, AT1G18490, AT1G18680, AT1G18960, AT1G19020, AT1G19170, AT1G19310, AT1G19320, AT1G19370, AT1G19390, AT1G19500, AT1G19600, AT1G19620, AT1G19690, AT1G19740, AT1G20030, AT1G20070, AT1G20100,
AT1G20110, AT1G20120, AT1G20225, AT1G20240, AT1G20520, AT1G20530, AT1G20550, AT1G20920, AT1G20940, AT1G21080, AT1G21340, AT1G21440, AT1G21470, AT1G21480, AT1G21500, AT1G21528, AT1G21529, AT1G21695, AT1G21790, AT1G21990, AT1G22080, AT1G22100, AT1G22120, AT1G22290, AT1G22420,
AT1G22430, AT1G22480, AT1G22570, AT1G22660, AT1G22700, AT1G22850, AT1G22860, AT1G23040, AT1G23050, AT1G23052, AT1G23180, AT1G23250, AT1G23460, AT1G23510, AT1G23520, AT1G23530, AT1G23560, AT1G23570, AT1G23640, AT1G23780, AT1G23830, AT1G23850, AT1G24145, AT1G24420, AT1G24530,
AT1G24575, AT1G24580, AT1G25260, AT1G25300, AT1G25480, AT1G25988, AT1G26270, AT1G26390, AT1G26410, AT1G26420, AT1G26430, AT1G26650, AT1G26680, AT1G26720, AT1G26730, AT1G26800, AT1G26930, AT1G26970, AT1G27000, AT1G27050, AT1G27070, AT1G27090, AT1G27110, AT1G27170, AT1G27260,
AT1G27470, AT1G27480, AT1G27690, AT1G27700, AT1G27752, AT1G27850, AT1G27890, AT1G27990, AT1G28000, AT1G28160, AT1G28260, AT1G28280, AT1G28610, AT1G28690, AT1G28700, AT1G28860, AT1G28870, AT1G28880, AT1G29020, AT1G29025, AT1G29100, AT1G29110, AT1G29200, AT1G29210, AT1G29240,
AT1G29430, AT1G29465, AT1G29520, AT1G29570, AT1G29580, AT1G29640, AT1G29660, AT1G29720, AT1G30050, AT1G30130, AT1G30260, AT1G30282, AT1G30350, AT1G30440, AT1G30670, AT1G30760, AT1G30795, AT1G30830, AT1G30860, AT1G30910, AT1G31080, AT1G31240, AT1G31335, AT1G31390, AT1G31450,
AT1G31460, AT1G31550, AT1G31670, AT1G31720, AT1G31935, AT1G31990, AT1G32020, AT1G32140, AT1G32160, AT1G32250, AT1G32470, AT1G32690, AT1G32860, AT1G32880, AT1G32910, AT1G32920, AT1G32930, AT1G33090, AT1G33230, AT1G33290, AT1G33360, AT1G33470, AT1G33475, AT1G33500, AT1G33530,
AT1G33670, AT1G33710, AT1G33750, AT1G33811, AT1G33820, AT1G33925, AT1G33970, AT1G34050, AT1G34060, AT1G34070, AT1G34110, AT1G34420, AT1G34490, AT1G34575, AT1G34580, AT1G35170, AT1G35183, AT1G35330, AT1G35350, AT1G35420, AT1G35830, AT1G36070, AT1G36980, AT1G41920, AT1G42120,
AT1G43005, AT1G43010, AT1G43600, AT1G43610, AT1G43630, AT1G43666, AT1G43980, AT1G44085, AT1G44120, AT1G44180, AT1G44830, AT1G45238, AT1G45240, AT1G45688, AT1G47280, AT1G47390, AT1G47578, AT1G47680, AT1G47885, AT1G47920, AT1G48220, AT1G48400, AT1G48510, AT1G48740, AT1G48870,
AT1G48950, AT1G48953, AT1G48970, AT1G49032, AT1G49110, AT1G49200, AT1G49280, AT1G49290, AT1G49350, AT1G49390, AT1G49560, AT1G49580, AT1G49730, AT1G49830, AT1G49832, AT1G49900, AT1G49990, AT1G50000, AT1G50070, AT1G50080, AT1G50100, AT1G50120, AT1G50220, AT1G50440, AT1G50470,
AT1G50575, AT1G50580, AT1G50659, AT1G50680, AT1G50690, AT1G50790, AT1G50870, AT1G50890, AT1G50930, AT1G50970, AT1G50980, AT1G51355, AT1G51410, AT1G51645, AT1G51650, AT1G51720, AT1G51770, AT1G51900, AT1G51970, AT1G52050, AT1G52110, AT1G52200, AT1G52220, AT1G52320, AT1G52430,
AT1G52450, AT1G52460, AT1G52490, AT1G52540, AT1G52615, AT1G52618, AT1G52650, AT1G52820, AT1G52860, AT1G52870, AT1G52910, AT1G53010, AT1G53030, AT1G53070, AT1G53250, AT1G53345, AT1G53366, AT1G53370, AT1G53440, AT1G53550, AT1G53633, AT1G53640, AT1G53660, AT1G53705, AT1G53760,
AT1G53815, AT1G53820, AT1G53930, AT1G54220, AT1G54410, AT1G54420, AT1G55040, AT1G55070, AT1G55140, AT1G55210, AT1G55240, AT1G55615, AT1G55680, AT1G55700, AT1G55760, AT1G55830, AT1G55930, AT1G56045, AT1G56060, AT1G56085, AT1G56145, AT1G56210, AT1G56270, AT1G56380, AT1G56400,
AT1G56555, AT1G56670, AT1G57550, AT1G57565, AT1G57600, AT1G57630, AT1G57760, AT1G57770, AT1G57777, AT1G57780, AT1G58037, AT1G58050, AT1G58055, AT1G58120, AT1G58122, AT1G58170, AT1G58225, AT1G58230, AT1G58245, AT1G59630, AT1G59710, AT1G59850, AT1G59860, AT1G59865, AT1G59950,
AT1G60240, AT1G60505, AT1G60525, AT1G60545, AT1G60570, AT1G60640, AT1G60680, AT1G60700, AT1G60730, AT1G60740, AT1G60750, AT1G61180, AT1G61360, AT1G61420, AT1G61470, AT1G61500, AT1G61575, AT1G61610, AT1G61640, AT1G61740, AT1G61770, AT1G61795, AT1G61850, AT1G61880, AT1G61930,
AT1G62130, AT1G62170, AT1G62520, AT1G62690, AT1G62760, AT1G62770, AT1G62820, AT1G62840, AT1G62863, AT1G62970, AT1G62981, AT1G63010, AT1G63100, AT1G63190, AT1G63205, AT1G63206, AT1G63240, AT1G63340, AT1G63530, AT1G63535, AT1G63540, AT1G63560, AT1G63570, AT1G63720, AT1G63740,
AT1G63855, AT1G64010, AT1G64020, AT1G64050, AT1G64107, AT1G64120, AT1G64130, AT1G64255, AT1G64300, AT1G64320, AT1G64450, AT1G64563, AT1G64625, AT1G64680, AT1G64800, AT1G64890, AT1G64910, AT1G64920, AT1G65000, AT1G65010, AT1G65110, AT1G65120, AT1G65130, AT1G65140, AT1G65150,
AT1G65160, AT1G65170, AT1G65250, AT1G65342, AT1G65352, AT1G65484, AT1G65560, AT1G65570, AT1G65710, AT1G65780, AT1G65830, AT1G65950, AT1G66130, AT1G66290, AT1G66360, AT1G66420, AT1G66430, AT1G66510, AT1G66660, AT1G66810, AT1G66820, AT1G66860, AT1G66920, AT1G66930, AT1G66940,
AT1G67000, AT1G67020, AT1G67238, AT1G67270, AT1G67400, AT1G67410, AT1G67520, AT1G67855, AT1G67856, AT1G67920, AT1G68200, AT1G68410, AT1G68420, AT1G68470, AT1G68526, AT1G68568, AT1G68810, AT1G68820, AT1G69430, AT1G69460, AT1G69470, AT1G69485, AT1G69523, AT1G69630, AT1G69680,
AT1G69790, AT1G69990, AT1G70110, AT1G70120, AT1G70250, AT1G70340, AT1G70420, AT1G70518, AT1G70550, AT1G70630, AT1G70640, AT1G70650, AT1G70720, AT1G70780, AT1G70782, AT1G70960, AT1G71140, AT1G71280, AT1G71290, AT1G71300, AT1G71370, AT1G71730, AT1G71740, AT1G71780, AT1G71940,
AT1G72010, AT1G72140, AT1G72180, AT1G72220, AT1G72230, AT1G72290, AT1G72416, AT1G72500, AT1G72580, AT1G72590, AT1G72620, AT1G72645, AT1G72800, AT1G72840, AT1G72850, AT1G73020, AT1G73320, AT1G73340, AT1G73390, AT1G73480, AT1G73630, AT1G73655, AT1G73760, AT1G73770, AT1G73860,
AT1G73875, AT1G73950, AT1G74010, AT1G74330, AT1G74360, AT1G74440, AT1G74450, AT1G74610, AT1G74620, AT1G74800, AT1G74820, AT1G74830, AT1G74860, AT1G74870, AT1G75060, AT1G75070, AT1G75090, AT1G75200, AT1G75210, AT1G75260, AT1G75280, AT1G75290, AT1G75510, AT1G75580, AT1G75600,
AT1G75640, AT1G75650, AT1G75800, AT1G75860, AT1G75870, AT1G76200, AT1G76250, AT1G76290, AT1G76580, AT1G76600, AT1G76630, AT1G76770, AT1G76780, AT1G76892, AT1G76970, AT1G77260, AT1G77270, AT1G77420, AT1G77480, AT1G77580, AT1G77730, AT1G77770, AT1G77790, AT1G77890, AT1G77960,
AT1G78070, AT1G78140, AT1G78150, AT1G78210, AT1G78280, AT1G78520, AT1G78620, AT1G78720, AT1G78820, AT1G78940, AT1G78990, AT1G79030, AT1G79150, AT1G79190, AT1G79470, AT1G79480, AT1G79570, AT1G79620, AT1G79630, AT1G79640, AT1G79910, AT1G80150, AT1G80220, AT1G80230, AT1G80245,
AT1G80250, AT1G80290, AT1G80320, AT1G80520, AT1G80580, AT1G80620, AT1G80720, AT1G80745, AT1G80850, AT2G01023, AT2G01870, AT2G01920, AT2G02370, AT2G02410, AT2G02660, AT2G02720, AT2G02890, AT2G02900, AT2G02960, AT2G02970, AT2G03010, AT2G03110, AT2G03250, AT2G03310, AT2G03330,
AT2G03380, AT2G03460, AT2G03610, AT2G03750, AT2G03770, AT2G03810, AT2G04300, AT2G04810, AT2G04845, AT2G04850, AT2G04920, AT2G05060, AT2G05320, AT2G05330, AT2G05360, AT2G05410, AT2G05430, AT2G05600, AT2G05753, AT2G05786, AT2G05790, AT2G05803, AT2G05812, AT2G06908, AT2G07020,
AT2G07213, AT2G08986, AT2G10340, AT2G10440, AT2G10450, AT2G10560, AT2G11778, AT2G11891, AT2G12170, AT2G12461, AT2G12646, AT2G12900, AT2G14440, AT2G14500, AT2G15110, AT2G15130, AT2G15300, AT2G15325, AT2G15640, AT2G15710, AT2G15730, AT2G15740, AT2G15880, AT2G16050, AT2G16270,
AT2G16300, AT2G16405, AT2G16450, AT2G16460, AT2G16530, AT2G16580, AT2G16730, AT2G16810, AT2G17070, AT2G17170, AT2G17705, AT2G17710, AT2G17723, AT2G17740, AT2G17845, AT2G18190, AT2G18193, AT2G18196, AT2G18200, AT2G18270, AT2G18330, AT2G18560, AT2G18720, AT2G18721, AT2G18840,
AT2G18860, AT2G18890, AT2G18900, AT2G19090, AT2G19120, AT2G19210, AT2G19310, AT2G19320, AT2G19410, AT2G19750, AT2G19890, AT2G19920, AT2G20030, AT2G20080, AT2G20360, AT2G20362, AT2G20463, AT2G20465, AT2G20500, AT2G20690, AT2G20760, AT2G20805, AT2G20921, AT2G20970, AT2G21180,
AT2G21187, AT2G21360, AT2G21380, AT2G21430, AT2G21440, AT2G21480, AT2G21510, AT2G21550, AT2G21630, AT2G21670, AT2G21680, AT2G21725, AT2G21727, AT2G21760, AT2G21780, AT2G21980, AT2G22270, AT2G22520, AT2G22580, AT2G22650, AT2G22660, AT2G22795, AT2G22802, AT2G23060, AT2G23100,
AT2G23110, AT2G23270, AT2G23348, AT2G23400, AT2G23650, AT2G23834, AT2G24170, AT2G24300, AT2G24310, AT2G24330, AT2G24370, AT2G24380, AT2G24390, AT2G24410, AT2G24545, AT2G25050, AT2G25052, AT2G25330, AT2G25360, AT2G25500, AT2G25510, AT2G25770, AT2G26030, AT2G26470, AT2G26490,
AT2G26610, AT2G26850, AT2G27060, AT2G27130, AT2G27390, AT2G27410, AT2G27505, AT2G27520, AT2G27630, AT2G27670, AT2G27730, AT2G27740, AT2G27790, AT2G28270, AT2G28315, AT2G28570, AT2G28580, AT2G28605, AT2G28770, AT2G28870, AT2G29020, AT2G29040, AT2G29220, AT2G29250, AT2G29263,
AT2G29290, AT2G29300, AT2G29360, AT2G29370, AT2G29520, AT2G29670, AT2G29780, AT2G29790, AT2G29820, AT2G29860, AT2G29870, AT2G29930, AT2G30220, AT2G30270, AT2G30380, AT2G30450, AT2G30460, AT2G30505, AT2G30550, AT2G30710, AT2G30925, AT2G30930, AT2G30942, AT2G31271, AT2G31345,
AT2G31390, AT2G31410, AT2G31700, AT2G31725, AT2G31862, AT2G31930, AT2G31990, AT2G32070, AT2G32130, AT2G32320, AT2G32500, AT2G32520, AT2G32600, AT2G32710, AT2G32820, AT2G32850, AT2G32905, AT2G32910, AT2G32970, AT2G33090, AT2G33180, AT2G33190, AT2G33200, AT2G33300, AT2G33320,
AT2G33620, AT2G33855, AT2G34010, AT2G34030, AT2G34080, AT2G34170, AT2G34300, AT2G34380, AT2G34530, AT2G34540, AT2G34580, AT2G34820, AT2G34890, AT2G35070, AT2G35120, AT2G35310, AT2G35410, AT2G35420, AT2G35430, AT2G35680, AT2G35900, AT2G35945, AT2G36110, AT2G36330, AT2G36355,
AT2G36440, AT2G36480, AT2G36500, AT2G36540, AT2G36570, AT2G36600, AT2G36854, AT2G37150, AT2G37160, AT2G37200, AT2G37470, AT2G37540, AT2G37660, AT2G37750, AT2G37800, AT2G38100, AT2G38150, AT2G38255, AT2G38350, AT2G38500, AT2G38580, AT2G38690, AT2G38790, AT2G38900, AT2G39040,
AT2G39415, AT2G39420, AT2G39855, AT2G39865, AT2G39870, AT2G39960, AT2G40070, AT2G40095, AT2G40200, AT2G40400, AT2G40450, AT2G40530, AT2G40711, AT2G41150, AT2G41170, AT2G41190, AT2G41200, AT2G41410, AT2G41415, AT2G41451, AT2G41473, AT2G41550, AT2G41770, AT2G41780, AT2G41820,
AT2G41945, AT2G41950, AT2G42180, AT2G42190, AT2G42290, AT2G42300, AT2G42370, AT2G42395, AT2G42450, AT2G42670, AT2G42910, AT2G42960, AT2G43030, AT2G43160, AT2G43180, AT2G43230, AT2G43240, AT2G43250, AT2G43340, AT2G43490, AT2G43700, AT2G43740, AT2G43860, AT2G43890, AT2G43930,
AT2G43960, AT2G44090, AT2G44130, AT2G44360, AT2G44390, AT2G44400, AT2G44760, AT2G44925, AT2G44930, AT2G44940, AT2G45040, AT2G45315, AT2G45540, AT2G45590, AT2G45750, AT2G46160, AT2G46170, AT2G46308, AT2G46375, AT2G46550, AT2G46560, AT2G46567, AT2G46600, AT2G46690, AT2G46850,
AT2G46995, AT2G47530, AT2G47560, AT2G47740, AT2G47880, AT2G48075, AT2G48080, AT3G01030, AT3G01060, AT3G01085, AT3G01190, AT3G01202, AT3G01250, AT3G01313, AT3G01316, AT3G01322, AT3G01324, AT3G01450, AT3G01472, AT3G01513, AT3G01560, AT3G01570, AT3G01572, AT3G01620, AT3G02100,
AT3G02390, AT3G02590, AT3G02650, AT3G02670, AT3G02750, AT3G02840, AT3G03130, AT3G03140, AT3G03400, AT3G03405, AT3G03510, AT3G03770, AT3G03773, AT3G03847, AT3G03852, AT3G04150, AT3G04200, AT3G04330, AT3G04350, AT3G04545, AT3G04550, AT3G04590, AT3G04600, AT3G04750, AT3G04820,
AT3G05130, AT3G05150, AT3G05165, AT3G05180, AT3G05190, AT3G05280, AT3G05320, AT3G05327, AT3G05350, AT3G05570, AT3G05741, AT3G05746, AT3G05810, AT3G05858, AT3G05905, AT3G05910, AT3G05935, AT3G05950, AT3G05990, AT3G06000, AT3G06035, AT3G06090, AT3G06220, AT3G06240, AT3G06330,
AT3G06460, AT3G06640, AT3G06780, AT3G06880, AT3G06890, AT3G06920, AT3G07070, AT3G07115, AT3G07310, AT3G07570, AT3G07730, AT3G07820, AT3G07890, AT3G07900, AT3G08000, AT3G08490, AT3G08520, AT3G08530, AT3G08570, AT3G08600, AT3G08670, AT3G08740, AT3G09010, AT3G09320, AT3G09510,
AT3G09540, AT3G09550, AT3G09700, AT3G09800, AT3G09870, AT3G09960, AT3G09980, AT3G10080, AT3G10320, AT3G10430, AT3G10440, AT3G10460, AT3G10580, AT3G10590, AT3G10680, AT3G10986, AT3G11130, AT3G11285, AT3G11350, AT3G11370, AT3G11380, AT3G11385, AT3G11405, AT3G11415, AT3G11450,
AT3G11510, AT3G11560, AT3G11760, AT3G11770, AT3G12100, AT3G12190, AT3G12320, AT3G12420, AT3G12502, AT3G12540, AT3G12730, AT3G12830, AT3G12850, AT3G12860, AT3G13010, AT3G13140, AT3G13230, AT3G13275, AT3G13277, AT3G13410, AT3G13600, AT3G13662, AT3G13680, AT3G13690, AT3G13845,
AT3G13857, AT3G13930, AT3G14170, AT3G14240, AT3G14360, AT3G14431, AT3G14490, AT3G14510, AT3G14520, AT3G14595, AT3G14855, AT3G15040, AT3G15055, AT3G15534, AT3G15770, AT3G15860, AT3G15960, AT3G16350, AT3G16510, AT3G16600, AT3G16610, AT3G16680, AT3G16780, AT3G16880, AT3G16930,
AT3G17530, AT3G17740, AT3G17750, AT3G17770, AT3G17780, AT3G18050, AT3G18120, AT3G18170, AT3G18450, AT3G18460, AT3G18670, AT3G18680, AT3G18773, AT3G18880, AT3G18900, AT3G18950, AT3G18957, AT3G18960, AT3G19230, AT3G19235, AT3G19240, AT3G19320, AT3G19330, AT3G19430, AT3G19508,
AT3G19530, AT3G19615, AT3G19620, AT3G19790, AT3G19940, AT3G20160, AT3G20170, AT3G20200, AT3G20220, AT3G20260, AT3G20280, AT3G20460, AT3G20490, AT3G20650, AT3G20655, AT3G20680, AT3G20710, AT3G20720, AT3G20850, AT3G20978, AT3G21000, AT3G21120, AT3G21130, AT3G21215, AT3G21338,
AT3G21570, AT3G21650, AT3G21660, AT3G21755, AT3G21781, AT3G21790, AT3G22030, AT3G22072, AT3G22104, AT3G22410, AT3G22440, AT3G22600, AT3G22620, AT3G22690, AT3G22700, AT3G22720, AT3G22723, AT3G22770, AT3G23060, AT3G23175, AT3G23245, AT3G23255, AT3G23270, AT3G23390, AT3G23420,
AT3G23460, AT3G23510, AT3G23760, AT3G23770, AT3G23880, AT3G24216, AT3G24240, AT3G24250, AT3G24255, AT3G24260, AT3G24450, AT3G24517, AT3G24535, AT3G24614, AT3G24615, AT3G24710, AT3G24840, AT3G25120, AT3G25130, AT3G25200, AT3G25430, AT3G25490, AT3G25550, AT3G25570, AT3G25572,
AT3G25573, AT3G25590, AT3G25597, AT3G25600, AT3G26130, AT3G26235, AT3G26490, AT3G26580, AT3G26616, AT3G26880, AT3G26910, AT3G26922, AT3G27090, AT3G27210, AT3G27220, AT3G27230, AT3G27250, AT3G27390, AT3G27416, AT3G27510, AT3G27630, AT3G27640, AT3G27680, AT3G27770, AT3G27860,
AT3G27870, AT3G27900, AT3G28190, AT3G28510, AT3G28540, AT3G28570, AT3G28580, AT3G28610, AT3G28780, AT3G28900, AT3G29300, AT3G29630, AT3G29635, AT3G30705, AT3G42180, AT3G42770, AT3G42850, AT3G42950, AT3G43250, AT3G43430, AT3G43431, AT3G43623, AT3G43750, AT3G43940, AT3G43950,
AT3G44006, AT3G44100, AT3G44150, AT3G44400, AT3G44450, AT3G44590, AT3G44755, AT3G44760, AT3G44765, AT3G44780, AT3G44783, AT3G44955, AT3G45040, AT3G45180, AT3G45210, AT3G45242, AT3G45252, AT3G45310, AT3G45320, AT3G45330, AT3G45390, AT3G45500, AT3G45510, AT3G45670, AT3G45730,
AT3G45740, AT3G45760, AT3G45820, AT3G45830, AT3G45851, AT3G45935, AT3G45965, AT3G45990, AT3G46050, AT3G46260, AT3G46450, AT3G46500, AT3G46690, AT3G46720, AT3G46760, AT3G46800, AT3G46870, AT3G46890, AT3G46920, AT3G46930, AT3G47010, AT3G47020, AT3G47170, AT3G47180, AT3G47400,
AT3G47540, AT3G47543, AT3G47550, AT3G47610, AT3G47660, AT3G47670, AT3G48020, AT3G48070, AT3G48209, AT3G48210, AT3G48237, AT3G48240, AT3G48275, AT3G48400, AT3G48510, AT3G48550, AT3G48790, AT3G48840, AT3G48940, AT3G49051, AT3G49055, AT3G49230, AT3G49305, AT3G49320, AT3G49330,
AT3G49480, AT3G49550, AT3G49668, AT3G49744, AT3G49810, AT3G49890, AT3G49925, AT3G49970, AT3G50030, AT3G50050, AT3G50190, AT3G50290, AT3G50400, AT3G50620, AT3G50640, AT3G50674, AT3G50835, AT3G50910, AT3G50990, AT3G51190, AT3G51265, AT3G51270, AT3G51320, AT3G51325, AT3G51360,
AT3G51390, AT3G51580, AT3G51632, AT3G51670, AT3G51690, AT3G51700, AT3G51730, AT3G52260, AT3G52285, AT3G52320, AT3G52330, AT3G52345, AT3G52350, AT3G52460, AT3G52550, AT3G52561, AT3G52620, AT3G52630, AT3G52760, AT3G52830, AT3G53010, AT3G53040, AT3G53065, AT3G53170, AT3G53320,
AT3G53370, AT3G53490, AT3G53550, AT3G53611, AT3G53650, AT3G53810, AT3G53965, AT3G54000, AT3G54040, AT3G54130, AT3G54190, AT3G54200, AT3G54290, AT3G54520, AT3G54780, AT3G54804, AT3G55190, AT3G55420, AT3G55810, AT3G55890, AT3G55920, AT3G56050, AT3G56160, AT3G56230, AT3G56350,
AT3G56360, AT3G56410, AT3G56430, AT3G56510, AT3G56580, AT3G56590, AT3G56760, AT3G56810, AT3G56891, AT3G56930, AT3G57020, AT3G57250, AT3G57420, AT3G57450, AT3G57460, AT3G57540, AT3G57640, AT3G57680, AT3G57790, AT3G57800, AT3G57930, AT3G57940, AT3G57950, AT3G57960, AT3G58020,
AT3G58210, AT3G58220, AT3G58250, AT3G58340, AT3G58360, AT3G58400, AT3G58410, AT3G58420, AT3G58440, AT3G58450, AT3G58730, AT3G58820, AT3G58877, AT3G58900, AT3G59052, AT3G59080, AT3G59110, AT3G59170, AT3G59200, AT3G59240, AT3G59250, AT3G59260, AT3G59270, AT3G59455, AT3G59460,
AT3G59765, AT3G59840, AT3G60050, AT3G60070, AT3G60075, AT3G60080, AT3G60090, AT3G60110, AT3G60328, AT3G60410, AT3G60560, AT3G60670, AT3G60760, AT3G60960, AT3G61035, AT3G61290, AT3G61300, AT3G61310, AT3G61320, AT3G61389, AT3G61720, AT3G61790, AT3G61870, AT3G61930, AT3G61960,
AT3G62040, AT3G62050, AT3G62097, AT3G62120, AT3G62620, AT3G62730, AT3G63003, AT3G63006, AT3G63050, AT3G63290, AT3G63320, AT3G63360, AT3G63380, AT3G63480, AT4G00040, AT4G00130, AT4G00234, AT4G00305, AT4G00467, AT4G00560, AT4G00600, AT4G00610, AT4G00752, AT4G00780, AT4G00920,
AT4G00975, AT4G01030, AT4G01130, AT4G01230, AT4G01260, AT4G01328, AT4G01330, AT4G01640, AT4G01700, AT4G01703, AT4G01760, AT4G01810, AT4G01895, AT4G02230, AT4G02760, AT4G02870, AT4G03010, AT4G03175, AT4G03200, AT4G03285, AT4G03290, AT4G03340, AT4G03505, AT4G03965, AT4G04090
